Organism: Schizosaccharomyces pombe
Source: PomBase single-locus phenotype annotations

Genes whose perturbation gives this phenotype (12):
- ppr3 (PPR repeat-containing protein Ppr3): ppr3delta (deletion, cell growth assay) PMID:27886462
- grx5 (monothiol glutaredoxin Grx5): grx5delta (deletion, Substance quantification) PMID:20085751
- ppr4 (translation regulator Ppr4): ppr4delta (deletion, cell growth assay) PMID:27886462
- ppr6 (PPR-repeat protein ppr6): ppr6delta (deletion, cell growth assay) PMID:27886462
- fep1 (Fe-sensing transcription factor Fep1): fep1+ (wild_type, Knockdown, Substance quantification) PMID:21531205; fep1delta (deletion, Substance quantification) PMID:19915076
- trz2 (3'-tRNA-processing endonuclease Trz2): trz2+ (wild_type, Overexpression, Substance quantification) PMID:30393157
- ppr10 (protein Ppr10): ppr10::KanMX6 (disruption, Null, cell growth assay) PMID:27886462
- yta12 (m-AAA protease Yta12): yta12delta (deletion, Substance quantification) PMID:21354177
- fxn1 (frataxin): fxn1+ (wild_type, Overexpression, Substance quantification) PMID:24997422; fxn1delta (deletion, Substance quantification) PMID:23115244
- abc3 (multi drug resistance-associated protein abc3): abc3delta (deletion, Substance quantification) PMID:19915076
- ppr2 (PPR repeat-containing protein Ppr2): ppr2delta (deletion, cell growth assay) PMID:35657410
- pgr1 (glutathione reductase Pgr1;glutathione-disulfide reductase Pgr1): pgr1+ (wild_type, Knockdown, Substance quantification) PMID:16950927

Phenotype: increased cellular iron level
A cell phenotype observed in the vegetative growth phase of the life cycle in which the amount of iron ions measured in a cell is higher than normal.
Identifier: FYPO:0002006
Synonyms: increased cellular iron ion level; increased cellular iron level during vegetative growth
Parent terms: is a increased level of substance in cell during vegetative growth
